Set: Abnormal Immune System Morphology MP:0000685
Species: Mus musculus
Database: Enrichr library MGI Mammalian Phenotype Level 4 2024
Set type: genes associated with a phenotype
Resource: http://www.informatics.jax.org/

Genes (44):
Apoe Bcl6 Becn1 C3 Ccl19 Cd22 Cd40lg Cish Cmklr1 Crispld2 Cxcr4 Cr2 Dntt Dock2 E2f2 Ebi3 Fas Foxn1 Gnai2 Hephl1 HLA-DQB1 Htra2 Il15 Il21r Irf1
Itgb7 Lat Lig4 Lsp1 Lta Ltbr Malt1 Map3k14 Mir155 Nfkbib Nos2 Npc2 Serpinb9 Smad3 Tcf3 Tnfrsf11b Tnfsf11 Tnip1 Xcl1
